Organism: Homo sapiens
Source: Harmonizome dataset HMDB Metabolites of Enzymes
Set type: metabolite
Association: protein-metabolite associations by manual literature curation
Measurement: association by literature curation

Genes (77):
- ABCB4 (ATP binding cassette subfamily B member 4)
- APOA5 (apolipoprotein A5)
- ARFGAP1 (ARF GTPase activating protein 1)
- ATP10A (ATPase phospholipid transporting 10A (putative))
- ATP10B (ATPase phospholipid transporting 10B (putative))
- ATP10D (ATPase phospholipid transporting 10D (putative))
- ATP11A (ATPase phospholipid transporting 11A)
- ATP11B (ATPase phospholipid transporting 11B (putative))
- ATP11C (ATPase phospholipid transporting 11C (ATP11C blood group))
- ATP8A1 (ATPase phospholipid transporting 8A1)
- ATP8A2 (ATPase phospholipid transporting 8A2)
- ATP8B1 (ATPase phospholipid transporting 8B1)
- ATP8B2 (ATPase phospholipid transporting 8B2)
- ATP8B3 (ATPase phospholipid transporting 8B3)
- ATP8B4 (ATPase phospholipid transporting 8B4 (putative))
- ATP9A (ATPase phospholipid transporting 9A)
- BDH1 (3-hydroxybutyrate dehydrogenase 1)
- CEPT1 (choline/ethanolamine phosphotransferase 1)
- CHKA (choline kinase alpha)
- CHPT1 (choline phosphotransferase 1)
- CLC (Charcot-Leyden crystal galectin)
- LCAT (lecithin-cholesterol acyltransferase)
- LPCAT1 (lysophosphatidylcholine acyltransferase 1)
- LPCAT2 (lysophosphatidylcholine acyltransferase 2)
- LPCAT3 (lysophosphatidylcholine acyltransferase 3)
- LRAT (lecithin retinol acyltransferase)
- LYPLA1 (lysophospholipase 1)
- LYPLA2 (lysophospholipase 2)
- MOGAT2 (monoacylglycerol O-acyltransferase 2)
- PCTP (phosphatidylcholine transfer protein)
- PCYT1A (phosphate cytidylyltransferase 1A, choline)
- PCYT1B (phosphate cytidylyltransferase 1B, choline)
- PEBP1 (phosphatidylethanolamine binding protein 1)
- PEBP4 (phosphatidylethanolamine binding protein 4)
- PEMT (phosphatidylethanolamine N-methyltransferase)
- PITPNA (phosphatidylinositol transfer protein alpha)
- PITPNB (phosphatidylinositol transfer protein beta)
- PITPNM1 (phosphatidylinositol transfer protein membrane associated 1)
- PITPNM2 (phosphatidylinositol transfer protein membrane associated 2)
- PITPNM3 (PITPNM family member 3)
- PLA2G10 (phospholipase A2 group X)
- PLA2G12A (phospholipase A2 group XIIA)
- PLA2G12B (phospholipase A2 group XIIB)
- PLA2G15 (phospholipase A2 group XV)
- PLA2G1B (phospholipase A2 group IB)
- PLA2G2A (phospholipase A2 group IIA)
- PLA2G2C (phospholipase A2 group IIC)
- PLA2G2D (phospholipase A2 group IID)
- PLA2G2E (phospholipase A2 group IIE)
- PLA2G2F (phospholipase A2 group IIF)
- PLA2G3 (phospholipase A2 group III)
- PLA2G4A (phospholipase A2 group IVA)
- PLA2G4B (phospholipase A2 group IVB)
- PLA2G4C (phospholipase A2 group IVC)
- PLA2G4D (phospholipase A2 group IVD)
- PLA2G4E (phospholipase A2 group IVE)
- PLA2G4F (phospholipase A2 group IVF)
- PLA2G5 (phospholipase A2 group V)
- PLA2G6 (phospholipase A2 group VI)
- PLB1 (phospholipase B1)
- PLCD3 (phospholipase C delta 3)
- PLD1 (phospholipase D1)
- PLD2 (phospholipase D2)
- PLD3 (phospholipase D family member 3)
- PLD4 (phospholipase D family member 4)
- PLD6 (phospholipase D family member 6)
- PLSCR1 (phospholipid scramblase 1)
- PLSCR2 (phospholipid scramblase 2)
- PLSCR3 (phospholipid scramblase 3)
- PLSCR4 (phospholipid scramblase 4)
- PLSCR5 (phospholipid scramblase family member 5)
- PLTP (phospholipid transfer protein)
- PNPLA6 (patatin like domain 6, lysophospholipase)
- PTDSS1 (phosphatidylserine synthase 1)
- SCGB1A1 (secretoglobin family 1A member 1)
- SGMS1 (sphingomyelin synthase 1)
- SGMS2 (sphingomyelin synthase 2)

Set: PC(15:0/22:5(4Z,7Z,10Z,13Z,16Z))
Link: http://www.hmdb.ca/metabolites/HMDB07956
